Set: Proteins Involved in Congenital Deafness
Species: Homo sapiens
Database: Enrichr library Elsevier Pathway Collection
Set type: genes taking part in a curated pathway
Resource: http://www.transgene.ru/disease-pathways/

Genes (24):
AKT1 BSND CACNA1D CDH23 CLDN14 CSTB EDNRB FGF20 GJB2 GJB3 GJB6 ILDR1 KCNE1 KCNJ10 KCNMA1 KCNQ1 KCNQ4 METTL13 MYH15 MYO6 PCDH15 RET SLC26A4 SLC44A2
